# Gerstmann-Straussler-Scheinker Disease

Organism: Homo sapiens
Source: DisGeNET, all sources
Class: Disease or Syndrome

Score 0.3 or more (1):
PRNP

Score 0.1 to 0.3 (1):
G6PC1

Score below 0.1, mostly text-mined (54):
- C4BPA (complement component 4 binding protein alpha)
- PRDX2 (peroxiredoxin 2)
- ABCB6 (ATP binding cassette subfamily B member 6 (LAN blood group))
- CARD14 (caspase recruitment domain family member 14)
- SLC37A4 (solute carrier family 37 member 4)
- PHKA2 (phosphorylase kinase regulatory subunit alpha 2)
- APOB (apolipoprotein B)
- APOE (apolipoprotein E)
- BTD (biotinidase)
- SI (sucrase-isomaltase)
- MGAM (maltase-glucoamylase)
- TSHZ1 (teashirt zinc finger homeobox 1)
- GCA (grancalcin)
- ABCG8 (ATP binding cassette subfamily G member 8)
- ACHE (acetylcholinesterase (Yt blood group))
- ADRA2A (adrenoceptor alpha 2A)
- ANXA2 (annexin A2)
- APP (amyloid beta precursor protein)
- APRT (adenine phosphoribosyltransferase)
- CCKAR (cholecystokinin A receptor)
- CSF3 (colony stimulating factor 3)
- CTLA4 (cytotoxic T-lymphocyte associated protein 4)
- CYP7A1 (cytochrome P450 family 7 subfamily A member 1)
- FABP2 (fatty acid binding protein 2)
- GBE1 (1,4-alpha-glucan branching enzyme 1)
- GH1 (growth hormone 1)
- GNAS (GNAS complex locus)
- GYG1 (glycogenin 1)
- GYS2 (glycogen synthase 2)
- IL6ST (interleukin 6 cytokine family signal transducer)
- LRPAP1 (LDL receptor related protein associated protein 1)
- MAPT (microtubule associated protein tau)
- MB (myoglobin)
- MDH1 (malate dehydrogenase 1)
- MFAP1 (microfibril associated protein 1)
- MNAT1 (MNAT1 component of CDK activating kinase)
- PLCL1 (phospholipase C like 1 (inactive))
- PYGL (glycogen phosphorylase L)
- PYGM (glycogen phosphorylase, muscle associated)
- ROS1 (ROS proto-oncogene 1, receptor tyrosine kinase)
- HNF1A (HNF1 homeobox A)
- TRAF3 (TNF receptor associated factor 3)
- ECD (ecdysoneless cell cycle regulator)
- NCOA6 (nuclear receptor coactivator 6)
- SYNE1 (spectrin repeat containing nuclear envelope protein 1)
- NT5C3A (5'-nucleotidase, cytosolic IIIA)
- CDHR5 (cadherin related family member 5)
- MED18 (mediator complex subunit 18)
- ABCG5 (ATP binding cassette subfamily G member 5)
- POLDIP3 (DNA polymerase delta interacting protein 3)
- LINC01193 (long independently transcribed non-coding RNA 1193)
- H3P36 (H3 histone pseudogene 36)
- H3C9P (H3 clustered histone 9, pseudogene)
- FAS-AS1 (FAS antisense RNA 1)

UMLS: C0017495
